Organism: Homo sapiens
Source: Human Phenotype Ontology gene annotations

Genes with this phenotype in their diseases (5):
- PRTN3 (proteinase 3): Granulomatosis with polyangiitis (ORPHA:900, frequent)
- PTPN22 (protein tyrosine phosphatase non-receptor type 22): Granulomatosis with polyangiitis (ORPHA:900, frequent)
- HLA-DPA1 (major histocompatibility complex, class II, DP alpha 1): Granulomatosis with polyangiitis (ORPHA:900, frequent)
- HLA-DPB1 (major histocompatibility complex, class II, DP beta 1): Granulomatosis with polyangiitis (ORPHA:900, frequent)
- CTLA4 (cytotoxic T-lymphocyte associated protein 4): Granulomatosis with polyangiitis (ORPHA:900, frequent)

Phenotype: Anti-proteinase 3 antibody positivity
The presence of autoantibodies in the blood circulation that react against proteinase 3. Proteinase 3 (PR3) antigen is a 29-kD serine protease that exists as a protein triplet in human neutrophils
Identifier: HP:0033557
Synonyms: Anti-PR3 antibody positivity
Parent terms: is a Cytoplasmic antineutrophil antibody positivity
